Gene list: TAL1 26923725 Chip-Seq HPCs Mouse
Species: Mus musculus
Database: Enrichr library ChEA 2022
Study: PMID:26923725
Set type: target genes near binding peaks of a transcription factor in ChIP experiments
Resource: https://maayanlab.cloud/chea3/

Genes (1420):
Slc6a4, Gpr160, Rbm44, Nfxl1, Smpd2, Sh3tc2, Serpinb8, Colec10, Csnk2a2, Gpr33, Trim32, Pard6g, Net1, Rfesd, Fgf20, Ncoa1, Sh3pxd2b, Iqsec1, Afg2a, Slitrk6, Kif11, Zer1, Zbtb4, Gpm6a, Ascc2,
Siglec15, Vcan, Cep120, Oxsm, Ranbp3l, Psmb7, Smc6, Esr2, Prps1l1, Agxt2, Robo1, Onecut3, Slc25a20, Fgf14, Ermn, Cda, Hand1, Marveld2, Irx5, Fbxw11, Tbxas1, Fgl1, Cpm, Ctso, Ebpl,
Kcnip3, Numa1, Rundc3b, Gbp5, Ifngr2, Fam167b, Muc15, Rbms1, Foxj2, Nup54, Rassf5, Mro, Chst11, Prpf18, Kif1a, St8sia5, Lrrc17, Idh3a, Rpl6, Slc22a6, Fam180a, Slc22a3, Ankrd17, Flrt3, Foxp2,
Mta1, Gabrg2, Gphb5, Gfra3, Hmgb2, Scrg1, Pdlim5, Esr1, Trpc6, Bmp2, Sla, Fech, Lrrc3b, Cacna1d, Rsph4a, Rit2, Ssbp2, Tial1, Rft1, Fbxl16, Ifng, Mbip, Nek1, Mgst3, Tspan9,
Tbc1d9, Ccdc88a, Ttc23l, Ccdc68, Gdf6, Sftpb, Ttc17, Clvs2, Cep70, Apoh, Pcdh10, Gfi1, Apc, Fgr, Zfpm2, Zeb1, Dscaml1, Nmbr, Cyp19a1, Evpl, Zbtb41, Kncn, Slc35b4, Ano7, Cd300lg,
Frmd5, Snap47, Nsg1, Birc3, Rab11fip1, Glra3, Slco1c1, Pitx2, Mbtps1, Mnt, Pex5, Tmod1, Golga7, Rpl32, Tdrd3, Calb2, Cish, Ccr5, Rnf32, Sorcs2, Lhcgr, Clpb, Snca, Commd8, Emb,
Gtf3a, Tet1, Twist1, Susd5, Dmrta2, Rheb, Fth1, Arg1, Ifit3, Bcas1, Taf1c, Slc24a1, Chia1, Kit, Atp1a1, Aplnr, Ctdp1, Arhgef19, Klrc2, Sh3d19, Prlh, Cdhr1, Hltf, Ebf3, Tank,
Uck1, Cryz, Klf13, Hsp90aa1, Ddr1, Rel, Gnrh1, Dazl, Prh1, Pdcd4, Cryzl1, Hivep1, Hnrnpa3, Bak1, Ints2, Zpld1, Efcab10, Ehd4, Dapk1, Pigo, Prpsap2, Ranbp17, Med24, Plac8, Krit1,
Casz1, Pkdcc, Kcnn2, Dcbld2, Shisa9, Rnls, Klf16, Lrrc30, Ripk3, Tcea1, Tmed1, Insig2, Emid1, Adam32, Lrig3, Uggt1, Rbx1, Tmem106b, Meis1, Dpm1, Ift57, Prkca, Mrc1, Fnta, Olfm3,
Spata16, Cdh7, Fez2, B3galt5, Ctnna1, Cldn16, Fut4, Snai2, Ppcdc, Spata9, Fbxo2, Pcdh17, Cxcr3, Ccr3, Serac1, Foxo6, Atp6v0a1, Gk2, Vtcn1, Dhx36, Snip1, Sirt4, Pde10a, Nif3l1, Disc1,
Lima1, Reep1, Hes1, Gsta4, Mff, Mast4, Pitpnm2, Arid2, Pet117, Cylc2, Impdh1, Ccdc158, Aoc3, Ebag9, Mab21l1, Edil3, Tmem126b, Mrps30, Lce1e, Mrpl36, Trhde, Vwf, Nubpl, Nts, Pdcd2l,
Spp2, Pdlim1, Pdss1, Lamc2, Pfdn1, Arl2bp, St6gal1, Senp7, Mepe, Hspbp1, Trim16, Tulp4, Tnnt2, Rbm47, Coro2b, Bid, Synj2, Eri1, Fto, Sh3bgrl3, Sema3d, Nes, Ndufa2, Oat, B4galt6,
Rcn2, Myf5, Stard3nl, Trappc6b, Tbc1d30, Golim4, Prkg1, Manea, Prdm14, Nfkb1, Crb1, Maea, Kif2a, Gnat1, Mphosph6, Cdh19, Col19a1, Nova1, Slc22a23, Meis2, Cebpg, Psmb2, Mapre1, Serpinb7, Cdkn2a,
Clec3a, Pde6h, Nsmaf, Fbxl17, Slc1a4, Plagl1, Slc26a3, Adck1, Ttc33, Trak2, Ano3, Hivep2, Nckap5, Cpa3, Barhl2, Smo, Amn, Det1, Actr1a, Dzip3, Otp, Rab11a, Dlx4, Ttc39c, Igf2bp2,
Fat4, Fzd9, Dcaf10, Alx1, Poll, Ndrg1, Ankrd69, Myl3, Tac4, Cd79a, Kctd4, Utp3, Dpp4, Serpinb11, Ube2g1, Plekha7, Col5a2, Slc7a8, Ly86, Ifih1, Myo10, Nin, Tbr1, Fxr1, Eepd1,
Guca1a, Mex3b, Zc3hc1, Ccdc34, Lce3a, Kif21b, Fyn, Dusp16, Otoa, Glcci1, Zdhhc19, Thrb, Mipep, Map4k3, Cdh18, Syt9, Fah, Kcna3, Nploc4, Bhmt, Pla1a, Snx9, Npy1r, Gja5, Sorbs1,
Celf4, Fsip1, Pcdh8, Slitrk3, Lrch1, Lpcat2, Cyp17a1, Fmo3, Cdk19, Mex3c, Thoc1, Exoc8, Aarsd1, Zfp90, Pou1f1, Neil3, Tmem98, Ube3c, Otos, Dpyd, Arnt2, Ing3, Sulf2, Derl1, Mccc1,
Lars2, Syt6, Rab36, Ift56, Smpdl3b, Fbxl4, Foxc1, Mmp15, Prlhr, Lcor, Lyn, Abce1, Ugt2a3, Onecut2, Laptm4a, Ift122, Fgf5, Rlbp1, Tom1, Gabrg1, Gsta1, Hic2, Afm, Rhoj, Rfx3,
Tspan13, Mcph1, Cdc37l1, Rdm1, Tbc1d12, Ubl3, Cdc16, Runx1t1, Chgb, Veph1, Socs6, Slco2a1, Neb, Ralgps2, Slc38a7, Slc2a10, Iqgap3, Yes1, Osgin1, Kcnj16, Myocd, Txk, Spata24, Ttll11, Pigyl,
Wdr17, Vax1, Erp27, Btrc, Snap91, Dnmt3b, Rhd, Dpy19l4, Ptprr, Pcdh20, Slc7a6os, Neurod4, Gadd45g, Ttll9, Tarbp1, Fbxo38, Tep1, Wscd2, Adra2a, Golph3, Cd5l, Rictor, Cxcr6, Cd200, Fscn2,
Stra8, Runx1, Jakmip2, Pafah1b1, Dppa4, Il22ra1, Cblb, Mfap4, Trhr, Fgd3, Dpf3, Kcnh5, Mtmr14, Lrrfip2, Snd1, Spink14, Bche, Cldn17, Gulp1, Ache, Dmxl1, Lyrm4, Gabra1, Nek4, Dtwd2,
Lonp1, Gpx2, Pias1, Csk, Perp, Frg1, Rnf180, Cpox, B3gnt2, Mios, Nkx6-1, Rnpepl1, Tmeff2, Wnk1, Arfgef1, Plekhf2, Ets2, Myof, C1qtnf9, Csrnp3, Bloc1s2, Il21, Ralyl, Pole4, Gnptab,
Elfn2, Rnf216, Med18, Tnrc6b, Vopp1, Acbd6, Ar, Nsun4, Cops7b, Mlf1, Cdc73, Serpinb5, Mtnr1a, Arsi, Il1b, Hdgfl1, Lyrm1, Nup93, Cdk2ap1, Dctd, Tpra1, Lrfn5, P2ry1, Ankle1, F10,
Atp2b4, Epha5, Casq1, Get4, Rnf130, Foxi1, Zfhx4, Eny2, Hbs1l, Immp1l, Brdt, Grhpr, Mocs2, Pcm1, Rimbp3, Atf3, Atp1a4, Tubgcp4, Ptprn2, Smarcal1, Scarb1, Cks2, Cntn5, Dlc1, Cd109,
Crispld1, Hgf, Chm, Zyg11a, Ampd1, Aven, Gabra6, Thrap3, Gpr37, Rccd1, Pdha2, N4bp1, Syf2, Atp8a1, Tpk1, Il16, Tut1, Dclk2, Qdpr, Arhgef7, Cd44, Mtdh, Eya1, Fut8, Eid2,
Wipf3, Asz1, Jkamp, Cacng4, Tbx3, Mfap3l, Blm, Tmem191, Cdc42bpa, Cd47, Ranbp10, Rhobtb1, Kdm4c, Rgs18, Senp6, Arhgap31, Sult1b1, Crtc3, Itgb4, Map3k14, Ankfy1, Pcdh18, R3hcc1, Htr1f, Adad1,
Lin28b, Iqgap2, Trps1, Wdr75, Galnt13, Mrpl13, Nt5c2, Caps2, Rnf24, Lims1, Rgs1, Oas3, Stambpl1, Radil, Prdm9, Taf15, Traf4, Galnt7, Cfhr1, Cyld, Abcb11, Clec3b, Mfsd2b, Cryl1, Srcin1,
Lrat, Myo3b, Ctxn3, Mamdc2, Man1a2, Nsmce2, Col5a1, Sack1b, Proc, Mmaa, Actr2, Adcy7, Asph, E2f3, Plcg2, Engase, Metrnl, Bok, Pi4k2a, Foxg1, Cenpf, Cdh9, Plch1, Ypel2, Lonrf1,
Qsox2, Nqo1, Nucks1, Senp2, Lrrc4c, Acsbg2, Gna14, Ednra, Eif3c, Capza2, Ppp1r3a, Insc, Rnf138, Aldh1a3, Spata18, Lrrn4, Pfkp, Prdm16, Tecrl, Gcnt2, Fuca2, Rogdi, Snapc3, Ppp3cc, Rrm1,
Myo1f, Slc19a3, Hhex, Casp12, Fignl1, Odc1, Eif3j1, Cradd, Nrg3, Ppard, Dld, Ldhd, Dcp2, Zcchc2, Gata4, Ccdc152, Atp6v1g3, Gpr139, Tyr, Tmprss9, Edc3, Fmn2, Hsd17b2, Rnf144a, Mylip, Rspry1,
Dbx2, Csmd3, Fgg, Filip1, Dpy19l2, Lmbrd2, Sox11, Acat1, Phactr1, Jph2, Mapkapk3, Dnajc24, Bcar3, Rpl31, Adap1, Glrx, Cntn4, Sh3rf1, Asxl3, Cenph, Bmpr1b, Clcn3, Scamp5, Triml1, Dcaf4,
Rimklb, Nkx2-1, Anxa3, Hsp90b1, Pdgfrl, Peg10, Hs3st6, Ss18, Nav1, Nup35, Ikzf2, Mab21l2, Adcyap1, Sostdc1, Gas7, Lhx2, Vamp3, Abca13, Serbp1, Agr3, Itga2, Crispld2, Med13, Ap1s3, Slc1a3,
Asah2, Atxn10, Il2, Jph4, Cox6c, Sgcz, Acvr2a, Tram1l1, E2f7, Gsc, Cpeb3, Incenp, Armc6, B4galt5, Fchsd2, Cab39, Cdh10, Smad6, Lypd1, Mmp17, Coro1c, Errfi1, Hpgds, Il23r, Mns1,
Kcna4, Tnfrsf8, Lamb3, Mblac2, Aacs, Ipo11, Ubl7, Hand2, Tdrd7, Kcnk10, Lix1, Fcgr2b, Bcl6, P2rx2, Bhlhe41, Sema4d, Ippk, Ezh1, Il3ra, CLCA4, Sorbs2, Exoc6b, Nr2e3, Hydin, Smad1,
Pappa, Hpgd, Hddc2, Immt, Pi16, Mbnl1, Usp28, Aurkb, Ldlrad3, Sorcs1, Tmem44, Dmgdh, Sesn2, Lrrc7, Cntn6, Ppib, Susd2, Szt2, Sned1, Gnai1, Col3a1, Tyrp1, Uchl5, Gja3, Kbtbd12,
Mat2b, Pde8a, Stk25, Slc25a31, Tfg, Gns, Il1f10, Scn7a, Socs1, Gnaq, Tnfrsf19, Pcdhac2, Nmd3, Nol4, Fos, Ltc4s, Stxbp5l, Epc2, Gpatch8, Dpep1, Tsnax, Vegfa, Rab38, Fam185a, Nampt,
Socs3, Nup210l, Atp6v1c1, Epcam, Adam2, Hcn4, Sema4b, Tead1, Adrb2, Msx2, Fndc3a, Dlg2, Zhx2, Lipc, Fancc, Kcnj3, Nadk, Setmar, Lrp2, Cd55, Tll1, Yeats2, Sdc1, Gfra2, Tra2b,
Rarres1, Nos1ap, Myom1, Mlh1, Stx11, Sox4, Palmd, Fgl2, Pask, Nek7, Dstyk, Sulf1, Cntn1, Eif2d, Ndst2, Parvg, Isy1, Wdr12, Kcnab2, Cnot4, Slc5a12, Arl13b, Far2, Rfc1, Ttr,
Smoc2, Prox1, Serpinb13, Nrip1, Kcnh7, Tmc3, Ndufb5, Fbxo8, Zcchc7, Pmpcb, Rhbdl3, M6pr, Fam13a, Ptprc, Tet3, Aga, Fbxo6, Lsamp, Sucnr1, Fbln5, Lyrm2, Styk1, Adipor2, Dagla, Grk4,
Thsd7a, Epha3, Nusap1, Calb1, Gas2l1, Aldh1l2, Cmc1, Vangl1, Enpp2, Grik2, Epsti1, Fbxl13, Pou6f2, Ccnb1, Cdh3, Hoxd3, Trim71, Klrc1, Lifr, Ncoa7, Gabrb2, Dram1, Mrap2, Snx30, Bend4,
Pkd1l2, Gdap2, Ppm1b, Zkscan1, Slc7a11, Hgsnat, Blcap, Elac2, Ing2, Bicd1, Exoc6, Ankrd24, Slc26a8, St8sia2, Nab1, Snai1, Mc2r, Kcnc2, Pex7, Tgif1, Cttnbp2nl, Cxcr5, Slc30a8, Mgat3, Dync2h1,
Setd6, Gpr88, Gtsf1, Samd3, Cask, Edem3, Sec61b, Rpe, Chrac1, Acsl1, Myh15, Jag1, Fancm, Jak2, Golm1, Sec24a, Gpr137, Gtf2a1, Bin1, Hs3st1, Helb, Zdhhc14, Coro2a, Lancl1, Nsl1,
Irs2, Atl1, Chd7, Aqp9, Bmpr1a, Faf1, Tada1, Nufip1, Fzd2, Tmem117, B3galt2, Trim33, Ehbp1, Apool, Klhl29, Klhl20, Scn3b, Rac2, Slc26a5, Aph1b, Ucp1, Meaf6, Pkia, Nkain3, Hps5,
Smc2, Cd70, Btbd9, Tprn, Ly6e, Kcnh8, Fcho1, Klf12, Ecm2, Myot, Rybp, Hunk, Msh4, Ckap5, Ugt3a1, Scn9a, Myod1, Tram1, Zfhx3, Gtf2h2, Pmp22, Col11a1, Relt, Ppp1r9a, Pkhd1l1,
Fscb, Spam1, Plxdc2, Usp40, Mst1, Tiam1, Spdef, Adcy9, Capn7, Plod2, Gstcd, Ttc7b, Rnf150, Cdc50a, Dkk1, Fam81a, Gas1, Phip, Cdh17, Pip4k2a, Acer3, Fam47e, Usp39, Trib2, Impg2,
Pard3b, Kpna1, Dab2ip, Rock1, Ttbk2, Lama2, Ubxn8, Hectd2, Irf2bp2, Npr3, Svip, Atf6, Rgs2, Rnd3, Plxnb1, Rilpl2, Pcdhac1, Cntn2, Grem2, Stk3, Spaca3, Ptprk, Alcam, Pcbp1, Zfr2,
Adam29, Ipmk, Cebpb, Neto1, Usp53, Faah, Uba3, Daam1, Synm, Kif7, Mxd4, Scn8a, Got2, Wdr77, Ufm1, Vipr1, Rps6ka1, Golgb1, Trim29, Stx19, Gimap5, Man2c1, Lbp, Mdfi, Optc,
Cgnl1, Cobl, Csnk1g1, Phf21a, Plscr4, Sipa1, Cdh8, Prune2, Rgs7bp, Rbp2, Qrsl1, Rasl11a, Prdm5, Micall2, Sema3a, Tmem67, Htt, Cdh12, Palld, Ndufa10, Scfd1, Mtus1, Tesc, Dlx6, Serp2,
Cpt2, Glmn, Rufy1, Ccr2, Thsd7b, Igsf10, Map6d1, Itln1, Pank1, Ark2c, Phyhd1, Iapp, Nbea, Prpsap1, Tmem186, Nfkbiz, Xpr1, Abcc4, Gabrp, Cd82, Lsm6, Anapc10, Dnajc18, Abca1, Nap1l1,
Scg3, Pla2g10, Pth2r, Fat1, Chsy3, Phpt1, Fbxl18, Nars2, Itga1, Rsad2, Cript, Cmklr1, Smad7, Pcdhga12, Cdk3, Cwf19l2, Htra3, Scel, Nt5c1b, Ncoa3, Mfge8, Alox15, Foxd4, Ctbs, Vwde,
Zbp1, Scyl3, Magoh, Abca12, Tcf3, Gabrr3, Cbr4, Nell1, Asah1, Hs6st1, Rpl22l1, Depdc1b, Afap1l2, Lingo3, Efna5, Fdx1, Snx4, Fbxo4, Dusp6, Vps13b, Zc3h12a, Gypc, Cckar, Csf2, Whamm,
Alpl, Stat1, Wdr70, Lancl2, Dnajb8, Smarca5, Jun, Snrpb, Kctd17, Tsc22d1, Lipi, Dnajb2, Rcan3, Tbx21, Myo7b, Phf14, Rgs10, Dnm3, Thsd1, Prmt2, Nalcn, Nkd1, Csnk1a1, Kdm3a, Zfp36l2,
Rnf123, Cdc50b, Psmd1, Fmod, Il10rb, Hps1, Nbas, Gemin5, Eya4, Capn10, Tusc3, Fbrsl1, Cldn22, Grik1, Umps, Fnbp4, Xrra1, Ptrh2, St3gal6, Hs3st3a1, Ndufa6, Tmcc3, Trpa1, Syt5, Agps,
Pllp, Arhgap21, Creg2, Psapl1, Svil, Ntn1, Rpa1, Stag1, Cnrip1, Inpp5f, Itgbl1, Ift80, Slc16a10, Pde1b, Rps13, Myb, Npy5r, Ripk2, Tmod2, Cenpo, Nup205, Ddit4, Celf2, Idh1, Snrnp70,
Dok6, Apbb1ip, Habp2, Peli1, Ankrd46, Gins3, Vgll2, Insm2, Plekhg4, Ttc21a, Stmn4, Itsn1, Tnfrsf13b, Popdc2, Msra, Unc5d, Ndst4, Mrps22, Fads2, Fbxo5, Xrn1, Ston2, Klhl4, Ptprd, Lgals9,
Wwp2, Ror1, Bend7, Rnf19a, Kcnt2, Chst5, Rpl10l, Grm3, Mmd2, Prkacb, Dnajc1, Pgd, Vps4b, S1pr3, Thap4, Gc, Cpe, Insm1, Pcdh9, Rapgef3, Dlx3, Kifap3, Mbp, Prg2, Anxa2, Btbd1,
Usp14, Lum, Sntg1, Cdc42bpb, Reps2, Gdpd4, Nras, Snapc5, Cav3, Ypel5, Coch, Pdrg1, Arb2a, Slitrk1, Olig3, Ripply3, Mstn, Plcg1
